# MP:0001046 abnormal enteric neuron morphology

Organism: Mus musculus
Source: Enrichr library MGI Mammalian Phenotype 2017
Set type: genes associated with a phenotype

Genes (14):
Ret, Shh, Artn, Gdnf, Zic2, Tlx2, Ascl1, Ednrb, Spry2, Kif26a, Hlx, Lmna, Sox10, Nrtn
